Organism: Homo sapiens
Source: miEAA, NPInter mature

microRNAs (1):
- hsa-miR-744-3p

microRNA set: NXPH4
